# cysteine-type exopeptidase activity

Organism: Sus scrofa
Source: Gene Ontology annotations
Aspect: molecular function
Evidence codes: IEA electronic annotation

Catalysis of the hydrolysis of C- or N-terminal peptide bonds in a polypeptide chain by a mechanism in which the sulfhydryl group of a cysteine residue at the active center acts as a nucleophile.

Genes annotated directly (3):
- SCRN1 (secernin 1): enables, IEA
- SCRN2 (secernin 2): enables, IEA
- SCRN3 (secernin 3): enables, IEA

Further genes annotated to more specific terms (5):
MINDY1, MINDY2, ACTMAP, BLMH, CTSZ

Identifier: GO:0070004
Parent terms: is a cysteine-type peptidase activity; is a exopeptidase activity
Child terms with annotated genes: cysteine-type carboxypeptidase activity (3); cysteine-type aminopeptidase activity (2)
